Protein-glutamine gamma-glutamyltransferase K (TGM1)
Therapeutic Target Database, clinical trial target

Gene: TGM1
Synonyms: Epidermal TGase; Transglutaminase K; TG(K); TGK; TGase K; Transglutaminase-1; TGase-1
EC number: EC 2.3.2.13
Function: Catalyzes the cross-linking of proteins and the conjugation of polyamines to proteins. Responsible for cross-linking epidermal proteins during formation of the stratum corneum. Involved in cell proliferation (PubMed:26220141). {ECO:0000269|PubMed:26220141}.

Drugs by highest clinical status
Phase 2: KB105
